Organism: Homo sapiens
Source: Harmonizome dataset Pathway Commons Protein-Protein Interactions
Set type: interacting protein
Association: protein-protein associations from low-throughput or high-throughput protein-protein interaction data
Measurement: association by data aggregation

Genes (406):
RRM1, MRPS2, ARHGEF7, MRPS17, CCT8, GNA12, GCN1, COXFA4, HARS1, PSMD3, ACTN2, IKBKG, PRKCD, DNAJA2, XRCC5, ATP1A1, HSP90AB2P, CAP1, DOCK8, HADHA, GFPT2, MCM4, ESYT1, CYFIP1, FAR1,
GRK3, UQCRC2, BAG6, ELMO2, CPSF6, TRIM28, ERGIC3, MCM2, TPP1, IPO8, TECR, PRR4, PRKAG1, STAU1, ATP2B3, AP1B1, TRIM24, ZWILCH, DNM1, LANCL1, HSP90AA2P, PDCD6IP, PABPC5, IKBIP, AP3B1,
SCCPDH, SEC63, CTPS2, ADK, EIF3D, DNM1L, PSMD6, RPS6KA2, ARG1, TUBB3, CARS1, BABAM2, HSP90AA1, AIMP1, CANX, EEF1G, ATP6V1B2, HNRNPD, COPE, IPO5, RPS11, STAT3, XPO7, MSH2, RPS18,
AP2B1, ESR1, PPP2R2A, UBA1, EFTUD2, ALAD, QARS, ACTG2, PSMC3, CAMK2D, COLGALT1, KIF5A, DYNC1LI2, GNAI3, KTN1, HSP90AB1, PSMC4, ATP2A1, CCT7, HADHB, CLTC, HSPA8, EXOSC4, CCT3, COPG2,
IKBKB, TIMM50, DRG1, NCOR1, VPS35, HSP90AB4P, NCAPG, PHKG2, NRIP1, KPNB1, PDHB, MARS1, RPS6KA1, DLST, KLC1, COPG1, RPL36AL, SLC3A2, SCO2, CSTF3, OGDH, ACOT8, ABCC5, CSDE1, ALDH1L2,
PPP1CC, TRIP13, OLA1, KIF5C, NCOA3, TRAP1, ACTB, SURF4, PPT1, LCP1, IPO7, UBC, CAPN2, GNAT3, SYNCRIP, GNAO1, CCT5, EIF3F, MCM6, ATP4A, PSMC5, PRKDC, OTULINL, HSPD1, MRPS22,
CUL4B, SLC25A24, ATAD1, TUFM, APEH, SCFD2, DARS1, ATP1A3, PABPC4, TNPO1, ATAD3A, LMAN2, GNAI2, CPT1A, NOMO1, HSP90B1, PAICS, MAPK1, XRCC6, PABPC1, NONO, ACTN1, POLD1, EIF4A2, LPCAT1,
FAF2, STUB1, FKBP8, TUBB1, ATXN10, ACLY, SMARCB1, ABCD1, PLAA, UTP14A, ATP2A2, LRRC8C, ACACA, GMPS, SLC25A12, SLC7A5, MRPS31, DHX15, RNH1, GALK1, UBA7, ZNHIT3, CNOT3, PABPC3, SF1,
EEF1D, ALDH18A1, ESYT2, OPLAH, GNAS, RBBP4, NDUFS1, VARS1, PSMD13, TUBAL3, RPLP0P6, PSMD14, PLIN3, MED4, ATG7, IDH2, ATP6V1A, PHKA2, SQOR, XPOT, TNPO2, PCBP1, XRCC4, PFKL, CYRIA,
ATP2B4, IARS1, ATP1A4, PPP2CB, HSP90AA4P, BZW2, CARD9, CNOT11, SART3, ALDH2, PDIA6, PFKP, ZC3HAV1, EEF2, SLC1A5, AHCY, SFXN3, MYH9, GART, GFPT1, ATP2A3, TARS1, NUCLEOLIN, EIF3B, PPP1CB,
CUL4A, CAPZA1, CCT2, YME1L1, XPO1, CYFIP2, COPA, MRPS15, CAND1, RPLP0, PSMD1, IDH1, FASN, SF3A1, MED30, SH3BP1, DDB1, MYLK2, PSMC6, DDOST, PSMD12, EXOC5, GNA13, PPA2, PHKA1,
PRMT1, MRPS35, ERLIN1, SERPINB8, ARHGAP4, ATP6V1H, DHX9, DPYSL2, CHI3L1, SEC23B, PRKACA, LARS1, IPO9, GARS1, EIF4A1, KARS1, HSPA9, RPS20, NRDC, USP15, NPEPPS, RPS6KA3, PCBP2, VDAC2, SLC25A13,
MYO1F, M6PR, AFG3L2, MRPS6, MRPS27, CNOT10, EIF4G3, PTCD3, DNM2, MYO1E, HEATR3, KHSRP, CDC37, NEK9, NCSTN, XPO4, PPP1CA, CAT, PDHA1, TUBB8, SUN2, MED17, PSMD2, EIF4G1, IL25,
PRMT5, NCKAP1L, PSMD7, RNPEP, CLGN, TUBB4A, LRPPRC, MTA2, PTK2B, DCTN2, COPB1, AARS1, PLA2G7, DNAJC9, DAP3, WDR77, KIF5B, BUB3, PLS1, ACTN4, GRK2, ATP2B1, CORO7, CSE1L, SERPINH1,
ACTN3, NSF, ATL3, SDHA, IMPDH2, KCTD12, STXBP2, IMMT, DHCR24, UBE3C, LPCAT2, ZC3H15, PRKACB, ATP1A2, CKAP4, LYZ, ESR2, GNAL, SCAMP3, PSMD11, CYRIB, COPB2, HNRNPM, AGPAT5, DNM3,
WASHC5, ATP2B2, ARHGEF2, DYNC1I2, CCT6A, HNRNPR, EIF3H, FDFT1, PLOD1, ITGB2, SCYL1, RPS4X, ERLIN2, RARS1, ACTG1, TMPO, DNAJA1, MOGS, ATP5F1B, VCP, CTPS1, SRPRA, ZMPSTE24, HAT1, HNRNPH1,
DHCR7, ILKAP, OGDHL, PLS3, NIBAN1, PHGDH

Gene set: ATAD3C
ATPase family, AAA domain containing 3C.  (NCBI Entrez Gene Database, 219293)
Link: http://www.ncbi.nlm.nih.gov/gene/219293
